Polycythemia Vera
Homo sapiens, Harmonizome dataset DisGeNET Gene-Disease Associations

Link: https://www.disgenet.org/browser/0/1/0/C0032463
Set type: disease
Association: gene-disease associations curated from genetic association studies
Measurement: genetic association by data aggregation from genome-wide association and other genetic association studies

Genes (273):
ABL1 ACE ACE2 ACKR1 ACO1 ACSL6 ACTN2 AGER AGT AKR1C4 AKT1 ALAD ALOX5 AMBP APOA1 AR ARG2 ARHGEF7 ASCC1 ASXL1 ATN1 BCAM BCL10 BCL2 BCL2L1
BCL2L2 BCL2L2-PABPN1 BCR CALR CASP9 CBL CBLIF CCR7 CD177 CD1A CD28 CD33 CD34 CD36 CD40 CD47 CD63 CD68 CDKN2A CEL CENPU CFLAR CH25H CHI3L1 CHIT1
COX8A CPOX CRP CSF2 CSF3 CSRP3 CTNNB1 CXCL8 CYP1A1 CYP2B6 DCTN6 DERL1 DKK1 DKK3 DNMT3A DSG3 DST DUSP1 EBI3 EGFR EIF2S1 EIF4EBP1 ELANE ELN ENPP1
EPHB2 EPO EPOR ERCC2 ERFE ETV6 EZH2 F2 F5 FANCB FAS FASLG FGFR1 FIP1L1 FLT1 FLT3 G6PD GATA1 GDE1 GDF15 GSTK1 GSTM1 GSTT1 GYPA GYPB
GYPE H2AX HAMP HBA1 HBB HBS1L HFE HGF HLA-A HLA-C HLA-DRB1 HLA-G HMGA2 HPGDS HRC IDH1 IDH2 IFI27 IFIH1 IFNA1 IFNA13 IFNA2 IFNG IGF1 IGF1R
IGF2 IGFBP1 IL10 IL11 IL18R1 IL22 IL23A IL3 IL37 IL6 INTU IRAK2 IRF3 ISYNA1 ITGA2B ITGB2 ITGB3 JAK1 JAK2 JAK3 JMJD1C JUNB KANK1 KIT KITLG
KLF4 L3MBTL1 L3MBTL2 LAMA5 LCN2 LGALS1 LGALS3 LIG3 LILRB1 MAP2K7 MAPK1 MAPK3 MARCKSL1 MAVS MCL1 MDM2 MECOM MET MMP2 MMP9 MPL MTHFR MUC2 MVD MYB
MYC MYOM2 NECTIN1 NFE2 NFIB NFKB1 NR0B2 NR3C1 NRAS PAEP PDGFRA PDGFRB PDIK1L PF4 PGF PIK3CA PIK3CB PIK3CD PIK3CG PLAAT4 PLAUR PPARG PPIP5K1 PRB1 PRM2
PSMD9 PTPA PTPN6 PTPN9 PTPRU PTX3 PVR RBM45 REG1A REN RIGI ROBO3 RUNX1 RUNX1T1 S100A1 S100A12 S100A8 S100A9 S100B SELENOP SELP SERPINC1 SERPINE1 SETD2 SF3B1
SGSM3 SH2B3 SLC14A1 SLC14A2 SLC22A17 SLC25A3 SLCO6A1 SMAD4 SOAT1 SOCS1 SOCS2 SOCS3 SP1 SPP1 SPRY4 SRSF2 STAT1 STAT3 STAT5A STAT5B TAC1 TACR1 TAL1 TERT TET2
TGFBR2 THPO TICAM1 TICAM2 TLR2 TLR3 TLR4 TMED7 TMED7-TICAM2 TNF TNFRSF11B TNFRSF14 TNFSF10 TP53 TYK2 U2AF1 ULK1 VEGFA VPS4A VWF XRCC5 ZNF577 ZNRD2
